Organism: Macaca mulatta
Source: Gene Ontology annotations
Aspect: cellular component
Evidence codes: IEA electronic annotation

Genes annotated directly (2):
- ATR (ATR serine/threonine kinase): part of, IEA
- ATRIP (ATR interacting protein): part of, IEA

GO term: ATR-ATRIP complex
A protein complex that contains the protein kinase ATR and ATR-interacting protein (ATRIP) and binds single-stranded DNA; ssDNA binding affinity is increased in the presence of replication protein A.
Identifier: GO:0070310
Parent terms: is a nuclear protein-containing complex
